# stomach vascular element

Organism: Mus musculus
Source: Alliance of Genome Resources curated wild-type expression
Aspect: anatomical structure

Genes expressed here (3):
- Adgrg6 (adhesion G protein-coupled receptor G6): (TS28, knock-in reporter) PMID:31215653
- Ptprm (protein tyrosine phosphatase receptor type M): (TS22, RNA in situ) PMID:9510027
- Pecam1 (platelet/endothelial cell adhesion molecule 1): (TS20, immunohistochemistry) PMID:21282641; (TS23, immunohistochemistry) PMID:20829512

Identifier: EMAPA:17027
Parent terms: is a alimentary system vascular element; part of stomach
